Organism: Arabidopsis thaliana
Source: Gene Ontology annotations
Aspect: biological process
Evidence codes: IEA electronic annotation

Genes annotated directly (1):
- UPP: involved in, IEA

GO term: uracil salvage
Any process that generates uracil, 2,4-dioxopyrimidine, from derivatives of it without de novo synthesis.
Identifier: GO:0006223
Parent terms: is a pyrimidine nucleobase salvage; is a uracil biosynthetic process
